# primary autosomal dominant microcephaly 18

Organism: Rattus norvegicus
Source: Rat Genome Database disease ontology annotations
Evidence codes: ISO sequence orthology

A primary microcephaly that has material basis in heterozygous mutation in the WDFY3 gene on chromosome 4q21.

Genes annotated directly (1):
- Wdfy3 (WD repeat and FYVE domain containing 3): ISO from OMIM; ISO from ClinVar PMID:25741868

Identifier: DOID:0070295
Synonyms: MCPH18; WDFY3-related disorder
Parent terms: is a autosomal dominant primary microcephaly
